Organism: Rattus norvegicus
Source: Gene Ontology annotations
Aspect: molecular function
Evidence codes: IBA biological aspect of ancestor; IEA electronic annotation; ISO sequence orthology; ISS sequence or structural similarity

Genes annotated directly (5):
- Senp5 (SUMO specific peptidase 5): enables, ISO
- Senp1 (SUMO specific peptidase 1): enables, IEA; ISO
- Senp7 (SUMO specific peptidase 7): enables, ISS; IBA; ISO
- Senp2 (SUMO specific peptidase 2): enables, ISS; ISO
- Senp6 (SUMO specific peptidase 6): enables, IBA; IEA; ISO

GO term: SUMO-specific endopeptidase activity
Catalysis of the hydrolysis of peptide bonds between an alpha-carboxyl group and an alpha-amino group within the small conjugating protein SUMO.
Identifier: GO:0070139
Parent terms: is a ubiquitin-like protein-specific endopeptidase activity
